# Palmar hyperkeratosis

Organism: Homo sapiens
Source: Human Phenotype Ontology gene annotations

Abnormal thickening of the skin localized to the palm of the hand.

Genes with this phenotype in their diseases (12):
- KRT1 (keratin 1): Epidermolytic palmoplantar keratoderma (ORPHA:2199, frequent)
- KRT14 (keratin 14): Epidermolysis bullosa simplex with mottled pigmentation (ORPHA:79397, frequent); Autosomal dominant generalized epidermolysis bullosa simplex, intermediate form (ORPHA:79399, frequent); Localized epidermolysis bullosa simplex (ORPHA:79400, occasional)
- KRT16 (keratin 16): Epidermolytic palmoplantar keratoderma (ORPHA:2199, frequent); Pachyonychia congenita (ORPHA:2309, frequent)
- KRT17 (keratin 17): Pachyonychia congenita (ORPHA:2309, frequent)
- KRT5 (keratin 5): Epidermolysis bullosa simplex with mottled pigmentation (ORPHA:79397, frequent); Autosomal dominant generalized epidermolysis bullosa simplex, intermediate form (ORPHA:79399, frequent); Localized epidermolysis bullosa simplex (ORPHA:79400, occasional)
- KRT6A (keratin 6A): pachyonychia congenita 3 (OMIM:615726); Pachyonychia congenita (ORPHA:2309, frequent)
- KRT6B (keratin 6B): Pachyonychia congenita (ORPHA:2309, frequent)
- KRT9 (keratin 9): Epidermolytic palmoplantar keratoderma (ORPHA:2199, frequent); epidermolytic palmoplantar keratoderma, 1 (OMIM:144200)
- NECTIN4 (nectin cell adhesion molecule 4): ectodermal dysplasia-syndactyly syndrome 1 (OMIM:613573)
- SMARCAD1 (SNF2 related chromatin remodeling ATPase with DExD box 1): isolated congenital adermatoglyphia (OMIM:136000)
- WNT10A (Wnt family member 10A): tooth agenesis, selective, 4 (OMIM:150400, 3/11)
- ZC4H2 (zinc finger C4H2-type containing): Wieacker-Wolff syndrome (OMIM:314580)

Further genes annotated to more specific terms (112):
AAAS, AAGAB, ABCA12, ACD, ALOX12B, ALOXE3, AP1B1, AQP5, ASPRV1, ATP2A2, BRAF, CARD14, CAST, CCDC91, CD28, CERS3, CFTR, COG6, COL14A1, COL17A1, COL7A1, CSTA, CTC1, CTLA4, CTSC,
CYP4F22, DKC1, DSC2, DSG1, DSP, ENPP1, FERMT1, FGFR2, FIG4, GJA1, GJB2, GJB3, GJB4, GJB6, GMPPA, GRHL2, HPGD, ITGB4, JUP, KANK2, KDSR, KLHL24, KLK11, KRAS, KRT10,
KRT2, KRT6C, KRT83, LAMA3, LAMB3, LAMC2, LIPN, LORICRIN, LRP1, LSS, MAP2K1, MAP2K2, MBTPS2, MCOLN1, MMP1, MT-TS1, MTX2, NECTIN1, NHP2, NIPAL4, NLRP1, NOP10, NPM1, PARN, PDGFRB,
PEPD, PERP, PIGL, PIK3CA, PKP1, PLEC, PNPLA1, POMP, PORCN, PTEN, RHBDF2, RSPO1, RTEL1, SASH1, SAT1, SDR9C7, SERPINB7, SLCO2A1, SLURP1, SNAP29, SRD5A3, STS, SULT2B1, TAT, TERC,
TERT, TGM1, TINF2, TNFRSF1B, TP63, TRAPPC11, TRPM4, TRPV3, TYMS, USB1, VPS33B, WRAP53

Identifier: HP:0010765
Parent terms: is a Hyperkeratosis; is a Abnormal skin morphology of the palm
Child terms with annotated genes: Palmoplantar hyperkeratosis (122)
